phytosphingosine metabolic process
Arabidopsis thaliana, Gene Ontology annotations

The chemical reactions and pathways involving phytosphingosine, (2S,3S,4R)-2-aminooctadecane-1,3,4-triol, a constituent of many plant sphingolipids.

Identifier: GO:0006671
Synonyms: phytosphingosine metabolism
Parent terms: is a polyol metabolic process; is a sphingoid metabolic process
Aspect: biological process
Evidence codes: IMP mutant phenotype

Genes annotated directly (1):
- LCBK2 (Diacylglycerol kinase family protein): acts upstream of or within, IMP PMID:22236066
